Disease: breast metaplastic carcinoma
Species: Mus musculus
Database: Alliance of Genome Resources disease annotations
Description: A breast carcinoma that represents a mixed group of malignant neoplasms characterized by the histologic presence of two or more cellular types.
Identifier: DOID:4680
Synonyms: metaplastic carcinoma of breast; metaplastic carcinoma of the breast
Parent terms: is a breast carcinoma
Evidence codes: TAS traceable author statement

Associated genes (1):
- Ccn6 (cellular communication network factor 6): implicated, TAS (Ccn6<tm1.1Cgkl>) PMID:27819674
